Organism: Homo sapiens
Source: Enrichr library Rummagene kinases
Set type: gene sets mined from supplementary tables of open-access papers
Resource: https://rummagene.com/

Genes (523):
ACKR3, ACTA2, ACTB, ADAMTS1, ADGRL3, ADH1A, ADH1B, ADH1C, ADM, AHNAK, AHNAK2, AIF1L, AKAP9, AKIRIN1, ALDH1A3, AMD1, AMOTL2, ANGPTL1, ANP32B, APP, AQP1, ARGLU1, ARHGAP20, ARHGAP28, ARHGDIB,
ARID5B, ARPC1B, ARRDC3, ASPH, ATF3, ATP2B1, ATP5F1E, ATP5F1EP2, ATP6V0D1, B3GLCT, BAG2, BASP1, BBLN, BBX, BCL6, BEX3, BEX4, BGN, BLVRB, BMP4, BMP5, BMPER, BRI3, BTG1, BTG2,
BTG3, BZW1, C1QTNF7, CA3, CAB39L, CALD1, CARHSP1, CAT, CAVIN1, CAVIN2, CCDC71L, CCDC80, CCL2, CCN1, CCN2, CCN5, CCNG2, CD248, CD34, CD79B, CD81, CD9, CDKN1A, CEBPB, CEBPD,
CES1, CES1P1, CFD, CFH, CHMP1B, CILP, CITED2, CITED4, CLEC11A, CLTA, CMKLR1, CMYA5, CNN1, COL14A1, COL15A1, COL18A1, COL1A1, COL3A1, COL4A2, COL4A5, COL6A3, COMP, COPRS, CPE, CPM,
CREB5, CRELD1, CRIP1, CRIP2, CRISPLD2, CRLF1, CSRNP1, CSRP1, CSRP2, CSTB, CTHRC1, CTSH, CXCL12, CXCL14, CXXC5, CYCS, CYP1B1, DDIT3, DDX17, DDX21, DDX24, DDX3X, DDX3Y, DDX5, DEFB1,
DLX5, DNAJA1, DNAJB1, DNAJB4, DPT, DST, DUSP1, DUSP8, DYNLL1, ECRG4, EDIL3, EEF1B2, EEF1D, EFEMP1, EGR1, EGR2, EIF5, ELL2, ELN, EMP2, EMP3, ENPP1, EPHX1, ERRFI1, EZR,
F10, F2R, F3, FAM133A, FAM133B, FAM53C, FAS, FBLN1, FBLN2, FBLN5, FGF10, FGF7, FILIP1L, FKBP5, FMO2, FN1, FOS, FOSB, FOSL2, FST, FTH1, FTL, FXYD6, FXYD6P3, FZD7,
GABARAPL1, GABARAPL3, GADD45A, GADD45B, GADD45G, GALNT15, GAS1, GAS7, GATD3, GBP1, GBP2, GBP3, GDF10, GHR, GLIPR1, GLT8D2, GLUL, GOLGB1, GPNMB, GPX1, GPX3, GPX4, GSTM1, GSTM3, GSTM5,
H2AZ1, H3-3A, H3-5, HAS2, HBA1, HBA2, HBB, HBD, HCFC1R1, HES1, HEXIM1, HEY1, HMCN2, HNRNPA0, HNRNPA2B1, HOOK1, HS3ST1, HSD11B1, HSD17B4, HSPA1B, HSPB6, HSPG2, HTRA1, ID2, IER2,
IER3, IER5, IER5L, IGF1, IGF2, IGFBP2, IGFBP3, IGFBP5, IGFBP7, IGSF21, INTS6, IRF1, IRF2BP2, IRS2, ITGBL1, ITM2A, JDP2, JMJD1C, JUNB, JUND, KANK2, KCTD12, KLF10, KLF2, KLF4,
KLF6, KLF9, LAMA2, LAMB1, LEPR, LGALS3, LGI4, LIFR, LMCD1, LMO2, LMOD1, LRP1, LRRC17, LRRN3, LTBP2, MAFF, MAGED2, MAP1A, MAP1LC3B, MAP1LC3B2, MAP9, MAPK10, MARCKSL1, MATN2, MCL1,
MDK, MEIS2, MEOX1, MFAP5, MGLL, MGP, MICOS10-NBL1, MIDEAS, MMP2, MRC2, MRPS6, MT1X, MT2A, MYADM, MYH11, MYLK, MYOC, N4BP2L2, NACA, NAMPT, NAV3, NBL1, NBN, NCOA7, NEXN,
NFIL3, NFIX, NFKBIA, NFKBIZ, NKTR, NOP53, NOVA1, NPC2, NPNT, NR2F2, NR4A1, NR4A2, NTM, NUDT4, OLFML2A, OLFML2B, OSR2, PALLD, PAM, PARM1, PARVB, PCOLCE2, PDCD4, PDK4, PDLIM2,
PDLIM3, PDZRN4, PEMT, PER1, PER2, PERP, PFDN5, PGF, PGM2L1, PGRMC1, PHGDH, PHLDA1, PHLDA3, PI16, PIM1, PINK1, PKDCC, PLA2G2A, PLAGL1, PLEC, PLP2, PLPP3, PLSCR4, PLXDC1, PLXDC2,
PNISR, PNRC1, PPDPF, PPL, PPM1L, PPP1CB, PPP1R12B, PPP1R15A, PPP1R15B, PRKAR1A, PRNP, PRRX1, PRRX2, PSAP, PTGDS, PTGER3, PTGES, PTGIR, PTGR1, PTGS2, PTMS, PTN, PTPRS, PXDC1, RAB13,
RACK1, RANBP3L, RARRES1, RASD1, RBBP6, RBM3, RBM39, RERGL, RGCC, RGS2, RGS5, RHOB, RHOU, RND3, RTL8A, RTL8B, RTL8C, S100A10, S100A11, S100A13, S100A4, S100A6, SARAF, SASH1, SAT1,
SAV1, SBDS, SCARA5, SEC11A, SELENBP1, SELENOP, SERPINE1, SERPINE2, SERPINF1, SERTAD1, SFPQ, SFRP2, SFRP4, SH3BGRL3, SH3KBP1, SHOX2, SIM1, SIRAL2, SIX1, SLC19A2, SLC38A2, SLC5A3, SLPI, SMARCA1, SMOC1,
SNX9, SOCS3, SOD2, SOD3, SON, SORBS2, SPARCL1, SPATS2L, SPOCK3, SPRY1, SPTBN1, SRD5A2, SRPX, SSR3, STC1, STOM, STX12, SULF1, SYNE1, SYNPO2, SYT1, TAGLN, TCEAL1, TCEAL7, TCEAL9,
TFPI, TGM2, THBS1, THBS2, TIPARP, TLE4, TLE5, TMEM100, TMEM176A, TMEM176B, TMEM37, TMSB10, TMSB4X, TNFAIP6, TNFRSF12A, TNFSF10, TNXA, TNXB, TOMM7, TOP1, TOPORS, TPD52L1, TPM2, TPM4, TPT1,
TPT1P8, TRA2B, TRIB1, TRIM47, TSC22D1, TSC22D2, TSC22D3, TSHZ2, TSKU, TSPAN3, TSPAN8, TSPO, TSPYL1, TSPYL2, TSPYL6, TUBA1A, TUBB, TXN, TXNIP, TYMP, UAP1, UBA52, UBALD2, UBC, UBE2B,
UBE2D3, UGCG, USP53, VAMP2, VAMP5, VCAM1, VCAN, VEGFB, VIM, VLDLR, VMP1, VPS13D, WEE1, XAF1, XBP1, YBX1, ZBED3, ZBTB16, ZCCHC24, ZFAND5, ZFP36, ZFP36L2, ZNF503

Gene set: PMC9314400-41467 2022 31950 MOESM12 ESM.xlsx-C3FB non-DM DEGs-Unnamed 0 DMPK
Study: PMC9314400
